# supernumerary molt

Organism: Caenorhabditis elegans
Source: WormBase phenotype annotations

Animals execute extra larval molts compared to control.

Genes whose perturbation gives this phenotype (4):
- lin-14 (Protein lin-14): (allele) WB:WBVar00089587
- mab-10 (NAB transcription cofactor mab-10): (allele) WB:WBVar00143858
- T25C12.11 (ncRNA): (allele) WB:WBVar00089587
- T25C12.12 (ncRNA): (allele) WB:WBVar00089587

Identifier: WBPhenotype:0000446
Parent terms: is a molt variant
